Organism: Homo sapiens
Source: Harmonizome dataset Pathway Commons Protein-Protein Interactions
Set type: interacting protein
Association: protein-protein associations from low-throughput or high-throughput protein-protein interaction data
Measurement: association by data aggregation

Genes (1106):
SF3A3, ILKAP, XRN2, PLOD2, PABPC4, DICER1, ACTR2, MCM3, CTSB, COMT, PFKL, POLK, CSNK1A1, ACACA, SCAP, RAP1B, NOP56, MRTO4, LSR, BAG2, FIP1L1, RNH1, CCT7, ORC3, SNRPA1,
GAPDH, RAB35, TMPO, MDN1, NUCLEOLIN, PCM1, CUL4B, FECH, SLC39A7, ASNS, CSTF3, JUP, HSP90AA1, XRCC4, GTPBP4, TUBB, PRKACA, ITGA5, CBX3, LRRC59, TGM2, NAT10, SEPTIN11, EIF4G3, MAPRE1,
CCNA1, SF1, SARS1, KTN1, USP7, PRR4, SURF4, ATP5PO, DHX16, PTK2B, STOM, TRIM28, CDK6, ILF2, PAFAH1B3, NIBAN1, QARS, SRSF2, FLNA, ARHGEF7, DDX21, RNPEP, VARS1, ILF3, RPL18,
SLC7A5, RUVBL2, TIMM50, KPNA3, RPS26, RPS6KA3, ARAP1, PRDX6, RTCB, EIF4B, IKBIP, CDC37, PDCD6, CYCS, SRRM2, SKIC8, FEN1, NAPA, RPL28, ANP32B, SDHA, DIAPH1, HSPD1, GNAI2, PDCD2,
PSMC4, PSMA6, POLR2A, AKR1C1, PAFAH1B2, CDT1, F7, BLVRB, UBA7, PSMA7, POLR2C, GP1BB, MCM5, NDUFS1, KIF3A, PABPC1, NDUFA9, COPB2, SMARCB1, CTSH, PSMD6, MYL6, ATP1A2, DLST, LYN,
ITSN2, SNRPB, POLD1, HSPE1, ORC6, FLOT2, NPM1, SUN2, CTNNB1, CHI3L1, XPO7, GNAS, SET, PSMB2, ATP6V1A, DNAJC9, PSMB3, NCSTN, EEF1G, GLRX3, SERPINB8, ECPAS, PPIH, XPO4, IQGAP1,
PCBP2, EIF3L, ARL2, UBE2N, SEC22B, SUPT5H, SEC61B, TUBB1, MRE11, CDC6, SNW1, SLC3A2, LMNB1, NECAP2, PNP, CACYBP, YWHAE, STIP1, ABCE1, AIFM1, SLC2A1, GNAT3, AFDN, LAD1, NASP,
CAPRIN1, TXN, BMP2K, EIF5, CARD9, MSN, SF3B3, HEATR3, AP2S1, CCT4, CYFIP2, HMGA1, ARHGAP4, RSU1, CSE1L, SUGT1, RPS8, TNPO2, NEDD8, FZR1, DYNC1H1, MYO18A, PGAM5, SRP14, APOE,
EMD, H2AZ2, SUMO3, CNTN2, EIF6, KRT1, CDC45, YTHDF2, DBN1, PABPC3, ARF5, SSB, ABRAXAS2, STXBP3, SUCLA2, CCAR1, NDUFA2, TRAF6, ABCD1, EEF1A1, NUP98, FKBP14, MORF4L1, DYNC1I2, TK1,
UNC45A, DPYSL2, RPL35, THOC2, NRF1, LARS1, H2AC6, COPA, DDX17, BRCC3, SART3, PLS3, HSP90AB1, PHF5A, EXOSC9, DTX3L, PSMD7, BCLAF1, SMCHD1, SLC30A7, MYO1F, SQOR, QKI, ALDH1B1, ACTN4,
H2AC1, PSMA1, VAMP8, ST13, PRDX3, HNRNPDL, RPL4, MOGS, HNRNPD, SRM, DYRK1B, TLN1, FN1, SCRIB, ALAD, HDAC5, TTC9C, GINS3, LSM12, RAE1, LRRC47, PLEC, GSTP1, DNM1, EIF3D,
RPS24, GNAL, GANAB, IDH3A, RPL6, RCC2, EIF3F, NCAPG, PDCD6IP, CNOT11, SEPTIN2, IMMT, ATP2B2, FUS, EDC4, HNRNPR, CCND1, ORC1, DDX3X, PSMD13, H4C6, SCNM1, H2BC11, TBC1D15, HAT1,
UBL5, IPO5, AP1B1, HNRNPC, NARS1, SNRPA, DCTN2, ALYREF, RPL21, SH3BP1, ATR, RPL27A, OTULINL, SNTB2, UBE2L3, CETN1, ZYX, EPS15L1, WDR36, USP39, NUP155, MARVELD2, HBG1, NOP2, CSNK1A1L,
LARP7, SYNCRIP, EP300, TNPO1, BABAM2, CCNA2, ARHGEF6, HSP90B1, IDI1, VCP, ATAD3A, PSMB5, HSP90AB2P, STON2, CETN2, SFXN3, KRT31, NUP210, TUBA1A, LARP1, SLC25A12, DDX47, EFTUD2, SLC25A3, RB1,
SRSF1, USP19, PSMA4, DARS1, ATP1A1, MTA2, CETN3, PSMA3, H1-5, MCC, CDKN2A, AHNAK, DDX1, TARS1, VPS28, UQCRC2, SEC63, EIF3B, TUBB8, RPS10, ALDH9A1, GRK3, YARS1, STT3B, GMPS,
PPP5C, PPP1CC, CAND1, PPA2, RPL17, DCAF4, L3MBTL1, PMS1, ATP2B4, ARF6, EIF5B, ACSM3, UBE4B, PDCD5, RANBP1, KRT18, NACA, POLE2, USP15, TTC7A, PSMD1, EIF4A3, PDLIM5, IDH1, ACOT13,
OSBPL3, DNAJB1, GTF3C2, IKBKG, LGALS1, ASF1A, DDB1, PRPS2, CLTC, PPP2CA, CDK2, FSCN1, FDFT1, RPL38, GFPT1, GOLGA7, AKAP1, GNAI3, PRKAG1, HUWE1, TRIP13, CLTB, PLIN3, ELAVL1, RPA1,
AP2B1, EEF1E1, SLIRP, MYO1E, TRAPPC3, PSMA5, AGPAT5, FBXO38, LASP1, CRLS1, H1-10, IPO7, EIF3C, PAICS, CARS1, ATP2A2, SSBP1, UBR5, PRPF8, USP14, NAA38, PDAP1, DNM3, CAT, NCKAP1L,
GALE, NUP205, MRPS6, FAF2, USP44, PPIL4, YLPM1, RAD21, SHCBP1, SUMO2, TALDO1, YARS2, HK2, LYPLA2, VPS26A, GRK2, POLR2B, CANX, ALG3, ALDH18A1, PLS1, CTPS2, PPT1, CKMT1A, SLC25A1,
RPL13A, KRT5, STAT3, ATP2B3, SERPINH1, RPS23, SLC25A5, CTTN, ANKRD52, RPLP0, HSPA8, HARS1, SCYL1, TKT, LRRC8C, SNRPE, PKP3, DDX18, GALK1, MLLT3, PELP1, ITGB1, OLA1, ZNF185, FLNC,
YES1, PRDX1, U2AF2, COLGALT1, CYFIP1, BZW2, KRT9, HP1BP3, H2AC4, CLGN, DLD, RTRAF, TYMS, TFAM, NEK9, LPCAT2, MCM9, SIPA1L1, NHP2, TUBB3, GARS1, MSH6, DDX5, CSDE1, MRPS34,
CDKN1A, BOLA2, ARHGEF1, PSMB6, EIF3H, PPID, PDHA1, SCML2, CNOT3, RPS15, KEAP1, RPL23, KPNA2, SRI, XRCC5, RPL26, MACF1, LCP1, PARP1, CNN2, PRPF3, CPT1A, NRDC, SAR1A, KPNB1,
AFG3L2, RAD50, MYO1C, PICALM, HLA-B, RBBP4, CPNE1, GNA12, ZC3H18, PFN1, ATP1A3, RPS6KA2, LMNA, EMG1, RPL14, SMC1A, PSMD2, CSNK2B, SAR1B, TP53BP1, CNOT10, OGDH, GTF2I, SNAP23, PFKP,
SHMT2, PRMT1, HNRNPA2B1, SUB1, SNAP29, PLAA, CCT2, KRT2, FBXO3, PTGES3, RPL3, RPS2, PDHB, IPO9, SLC1A5, NUDC, ACOT8, ZWILCH, POLA1, BAG3, ARF1, PRKDC, H2BC12L, EEF1B2, TUFM,
RPLP2, VDAC2, CLNS1A, NUP85, RPS25, OPLAH, DNAJA2, KHSRP, UBA1, KIF5B, MYBBP1A, STXBP2, KANK2, CKAP5, BUB3, RPL19, IGF2BP3, ENO1, MCM4, EPS15, FKBP4, RPL36, MAP4, LYPLA1, COPE,
CCT8, AP3B1, RALY, PSMD14, RPL12, PSMD3, LANCL1, MTREX, ACTG1, FKBP8, PPP1CB, ERLIN2, UBE3C, SRP68, ANXA2, RPL10, PMVK, NCBP1, PRPF19, SCAMP3, PSMG1, SMC3, RPA2, CATSPERT, CIAO2B,
ACO2, PES1, SNU13, ATAD1, EEF2, CAP1, CHD6, ATXN10, RPL32, XPOT, GLDC, HEATR1, MYL12B, MAPK1, PCNA, SRPRA, APEX1, POLR1C, SIRT7, VDAC1, DIMT1, RPL7, CNBP, XRCC6, CORO7,
CNOT1, ACTBL2, IL36RN, LRBA, VAPA, ATP1A4, HACD3, TUBA1C, PSMG2, HLTF, RPS19, ILK, HSPA1B, HSP90AA4P, BABAM1, MRPL43, MATR3, EEF1D, ALDH1L2, ATP5F1A, CYRIA, MYL4, KIF5C, STX4, MRPS28,
APOBEC3C, PPM1G, ESYT2, CCT6A, PRIM1, CAPN2, NDUFS3, CAMK2D, LONP1, CNKSR2, ARPC4, SPTBN1, MCM8, RSRC2, AARS1, MYH9, YWHAQ, EPN1, MCMBP, KLC1, DKC1, CAND2, LMAN2, LMNB2, HIP1,
VPS35, ACTR3, MCM7, PSMA2, SRSF3, EPHA3, AIMP2, RAB11B, BUD13, PDIA4, ITGAV, SMARCA4, CUL3, ATRIP, VASP, LRPPRC, PPAN, SDAD1, NDUFA5, TUBB4A, OGDHL, GSTK1, ITGA4, PHGDH, LDHA,
KARS1, SEPTIN9, FLOT1, LIMA1, ACTG2, AP2A2, TPM3, ST6GAL2, PCBP1, STRAP, YWHAZ, PRKACB, ADD3, TBK1, KIF11, ARCN1, SRSF9, ATP5F1B, AK2, CSNK2A1, SLC25A13, ECT2, ZMPSTE24, ATP4A, CCT3,
RPL31, HADHA, FARSB, AIRE, EIF4A2, NOP58, TRAP1, PSME3, ALDH2, ATP2A1, TNFAIP3, ASF1B, S100A8, EIF3E, RPS7, PPP1R12A, POLE, ITGB2, HNRNPH2, HMGB1, PPP2CB, PHB1, LDHB, IKBKB, HSPA4,
KIDINS220, PGK1, ALDOA, PSMD11, ESYT1, TUBAL3, SIPA1, CAMK2G, GLUD1, EIF4G1, PDIA6, PRKCD, MYH10, RPN1, MARS1, DAB2, SCCPDH, FERMT3, CELF2, ZNF207, PPP1CA, AP2A1, TPP1, IPO8, YWHAG,
AIMP1, GCN1, GNB1L, TYSND1, PRIM2, CAPZB, ERLIN1, JCAD, CUL4A, WDR43, ATP2B1, USP49, ZW10, SNRPD3, HDDC2, CTPS1, FAR1, ATP2A3, CPSF7, ACAT1, PTPN11, FASN, CTSD, MRPS23, COPG1,
CILK1, NAA15, PAXIP1, DHX30, FAU, TIA1, HSP90AB4P, EPB41, RPL24, NUP88, ADK, GSTO1, NSF, RIN2, PUF60, HNRNPF, TOP1, RPL23A, CAPZA1, PKM, DDX51, PELO, DAXX, HADHB, SSRP1,
CDC7, GNAO1, MPP1, RPS6KA1, ATP6V1H, TFRC, KRR1, RAB7A, YWHAH, FLNB, SEC31A, PPP2R1A, ARPC3, PSIP1, DHX9, RBBP7, ANKRD28, CHD4, IMPDH2, NOMO1, TOP2A, RAP2B, EIF3K, FKBP5, ATG7,
LPCAT1, PKP2, IQSEC1, MIOS, GNA13, RBM12, YBX1, HSPA9, DBF4, VCAM1, TRIP12, IGF2R, DDOST, DSP, HSPG2, PPP6R1, CCDC6, TTLL12, HNRNPK, UBE2NL, TNIP3, IARS1, RANBP2, BYSL, PDCD10,
ABCF1, CPSF6, DNMT1, STAT5B, PSMD9, DHCR24, CLIC2, RBM14, GRB2, SF3B1, UBE2M, HDAC1, EIF2S3, RAB10, NUP188, ORC2, TONSL, ATP6V1B2, RPL5, DDX42, RCC1, PSMC3, GMNN, H2BC13, ACTN3,
APEH, MACROD1, MMS22L, RPL18A, MYL12A, ATL3, MIF, S100A7, RANBP9, MSI2, DHCR7, PPP6R3, SLC25A24, PRMT5, NUP93, YWHAB, COASY, PPP2R2A, ACTN2, PLOD1, RRM2, MORF4L2, CTNNA1, COPG2, CFL1,
ANXA1, TPR, KCTD12, HNRNPM, PA2G4, ELMO2, H2BC17, PYCR2, CORO1B, UTP18, G6PD, BARD1, SHPRH, NONO, ACTN1, HBZ, HMGB2, TUBB6, RPL29, DOCK7, DOCK8, TAF10, RAC1, POLA2, AP2M1,
ORC4, THRAP3, LZTS2, ABLIM3, DDX6, PSMC6, ESD, PRKCB, UBC, AHCY, GDI2, ARRB2, DNM1L, ARHGEF2, PSMB1, ATP5F1C, UBR4, VCL, SEC23B, RPS16, DYNC1LI2, USP26, SEC24C, MDH2, H3-4,
HSP90AA2P, RPL15, RPL8, C1QBP, SF3A1, PSMC5, RAB5C, MMRN1, PSMD12, GNB1, EIF4H, KIF5A, NDUFV2, WASHC5, M6PR, ING5, RARS1, RPL10A, AGFG1, APRT, HNRNPH1, RBM39, GART, MTR, SNRNP70,
CDKN1B, PPP6R2, ERGIC3, ACTB, IDH2, ATAD3C, XPO1, SFPQ, COPB1, MRPL13, GFPT2, PI4KA, CRKL, EIF3A, ACLY, TUBB4B, DHX15, DNAJA1, DNM2, EIF4A1, SCFD2, KRT10, RUVBL1, SEPTIN7, RGS7,
U2AF1, CYRIB, CKAP4, H1-2, NAPG, MCM10, RRM1, MSH2, GEMIN5, SND1, GAR1, CORO1C, ANAPC2, ANKHD1, EXOC5, PPP2R1B, WDR77, MCM2, CLIC5, HSPA5, PFDN2, SMAP2, BROX, CCT5, IPO4,
BAG6, RANBP6, TECR, PRPF4, CTNND1, SUPT16H

Set: MCM6
minichromosome maintenance complex component 6. The protein encoded by this gene is one of the highly conserved mini-chromosome maintenance proteins (MCM) that are essential for the initiation of eukaryotic genome replication. The hexameric protein complex formed by the MCM proteins is a key component of the pre-replication complex (pre_RC) and may be involved in the formation of replication forks and in the recruitment of other DNA replication related proteins. The MCM complex consisting of this protein and MCM2, 4 and 7 proteins possesses DNA helicase activity, and may act as a DNA unwinding enzyme. The phosphorylation of the complex by CDC2 kinase reduces the helicase activity, suggesting a role in the regulation of DNA replication. Single nucleotide polymorphisms in the intron regions of this gene are associated with differential transcriptional activation of the promoter of the neighboring lactase gene and, thereby, influence lactose intolerance in early adulthood. [provided by RefSeq, May 2012] (NCBI Entrez Gene Database, 4175)
Link: http://www.ncbi.nlm.nih.gov/gene/4175
